Organism: Homo sapiens
Source: MSigDB 2026.2.Hs, BioCarta pathways

Members (23):
- IL18R1 (interleukin 18 receptor 1)
- HLA-DRB4 (major histocompatibility complex, class II, DR beta 4)
- HLA-DRA (major histocompatibility complex, class II, DR alpha)
- HLA-DRB3 (major histocompatibility complex, class II, DR beta 3)
- IFNGR2 (interferon gamma receptor 2)
- IL18 (interleukin 18)
- IL2RA (interleukin 2 receptor subunit alpha)
- IL4R (interleukin 4 receptor)
- NR1I2 (nuclear receptor subfamily 1 group I member 2)
- CD28 (CD28 molecule)
- CD40LG (CD40 ligand)
- HLA-DRB5 (major histocompatibility complex, class II, DR beta 5)
- IL12RB2 (interleukin 12 receptor subunit beta 2)
- IFNG (interferon gamma)
- HLA-DRB1 (major histocompatibility complex, class II, DR beta 1)
- CD86 (CD86 molecule)
- IL12B (interleukin 12B)
- IL12A (interleukin 12A)
- IFNGR1 (interferon gamma receptor 1)
- IL12RB1 (interleukin 12 receptor subunit beta 1)
- IL2 (interleukin 2)
- CD40 (CD40 molecule)
- IL4 (interleukin 4)

Gene list: BIOCARTA_TH1TH2_PATHWAY
Th1/Th2 Differentiation. Helper T cells are found in two distinct cell types, Th1 and Th2, distinguished by the cytokines they produce and respond to and the immune responses they are involved in. Th1 cells produce pro-inflammatory cytokines like IFN-g, TNF-b and IL-2, while Th2 cells produce the cytokines IL-4, IL-5, IL-6 and IL-13. The cytokines produced by Th1 cells stimulate the phagocytosis and destruction of microbial pathogens while Th2 cytokines like IL-4 generally stimulate the production of antibodies directed toward large extracellular parasites. IL-5 stimulates eosinophil responses, also part of the immune response toward large extracellular parasites Th1 and Th2 are produced by differentiation from a non-antigen exposed precursor cell type, Thp. Exposure of Thp cells to antigen by antigen-presenting cells may result in their differentiation to Th0 cells, not yet committed to become either Th1 or Th2 cells, although the existence of Th0 cells is controversial. Cells committed as either Th1 and Th2 cells are called polarized, whether they are effector cells actively secreting cytokines or are memory cells. The stimulation of Thp cells by exposure to antigen-presenting cells induces the proliferation of undifferentiated cells, and their expression of IL-2 and IL-2 receptor. The differentiation of Th1 cells and Th2 cells depends on the cytokines they are exposed to. IL-12 causes Th1 differentiation and blocks Th2 cell production , while IL-4 causes Th2 differentiation and antagonizes Th1 development. IL-18 also induces Th1 differentiation. Polarized Th1 and Th2 cells also express distinct sets of chemokine receptors that further modify their homing and other cellular responses. Improved understanding of Th1 and Th2 differentiation will improve our overall understanding of the immune system, its response to infection and aberrant responses that lead to disease.
